GAD Gene-Disease Associations
Organism: Homo sapiens
Source: Harmonizome
Gene-disease associations curated from genetic association studies

## asthma; respiratory hypersensitivity; respiratory sounds
disease cluster belonging to disease group immune (Genetic Association Database)
Genes: ADRB2

## elevated serum apolipoprotein ai levels
disease cluster belonging to disease group other (Genetic Association Database)
Genes: APOA1

## tinosine triphosphate pyrophosphohydrolase; deficiency
disease cluster belonging to disease group unknown (Genetic Association Database)
Genes: ITPA

## alpha-thalassemia; anemia; malaria
disease cluster belonging to disease group hematological (Genetic Association Database)
Genes: HBA1

## patient prognosis a retrospective study of 103 cases
disease cluster belonging to disease group other (Genetic Association Database)
Genes: HRAS

## diabetes mellitus, type 2; peripheral vascular diseases
disease cluster belonging to disease group metabolic (Genetic Association Database)
Genes: ENPP1, LIPC

## personality trait of spritual acceptance
disease cluster belonging to disease group psych (Genetic Association Database)
Genes: DRD4

## beta thalassemia; beta-thalassemia; glucosephosphate dehydrogenase deficiency
disease cluster belonging to disease group hematological (Genetic Association Database)
Genes: G6PD

## aneurysm, ruptured; aortic aneurysm, abdominal; intracranial aneurysm; subarachnoid hemorrhage
disease cluster belonging to disease group cardiovascular (Genetic Association Database)
Genes: HPN, LTBP4

## defective heparin binding associated
disease cluster belonging to disease group other (Genetic Association Database)
Genes: SERPINC1

## premature birth; vaginosis, bacterial
disease cluster belonging to disease group reproduction (Genetic Association Database)
Genes: IL10, IL10RA, IL10RB, IL13, IL4, IL4R

## hyperlipidemias; yin deficiency
disease cluster belonging to disease group metabolic (Genetic Association Database)
Genes: APOE

## coronary heart disease; lipids; lipoproteins
disease cluster belonging to disease group cardiovascular (Genetic Association Database)
Genes: APOC3

## bronchial hyperreactivity; pulmonary disease, chronic obstructive
disease cluster belonging to disease group immune (Genetic Association Database)
Genes: SOD2, SOD3

## antithrombin iii deficiency; cerebral infarction; venous thrombosis
disease cluster belonging to disease group hematological (Genetic Association Database)
Genes: SERPINC1

## renal disease
disease cluster belonging to disease group immune (Genetic Association Database)
Genes: ACE, DCN, NOS3, PKD1

## kidney failure, chronic; vascular diseases
disease cluster belonging to disease group renal (Genetic Association Database)
Genes: ACE, GLO1, NOS3

## stress; chronic disease burden
disease cluster belonging to disease group unknown (Genetic Association Database)
Genes: SLC6A4

## body mass; cholesterol; cholesterol, hdl; triglycerides; blood pressure; insulin resistance
disease cluster belonging to disease group metabolic (Genetic Association Database)
Genes: CD36

## obesity; breast cancer
disease cluster belonging to disease group cancer (Genetic Association Database)
Genes: ADRB3

## coronary artery disease; diabetes mellitus type ii; diabetes mellitus, type 2; dyslipidemias
disease cluster belonging to disease group cardiovascular (Genetic Association Database)
Genes: KCNQ1

## arthritis, rheumatoid; familial mediterranean fever; rheumatoid arthritis; rheumatoid spondylitis; spondylitis, ankylosing
disease cluster belonging to disease group immune (Genetic Association Database)
Genes: MEFV

## birth weight; chromosome aberrations; chromosome abnormality; dna damage; tobacco use disorder
disease cluster belonging to disease group unknown (Genetic Association Database)
Genes: CYP1A1, GSTM1, GSTT1, NAT2

## abdominal adiposity and hypertension
disease cluster belonging to disease group cardiovascular (Genetic Association Database)
Genes: NPR3

## hepatitis c, chronic; hiv infections; liver diseases
disease cluster belonging to disease group infection (Genetic Association Database)
Genes: TNFRSF10A

## cardiovascular diseases; hyperlipidemias; hypertension; obesity; sleep apnea, obstructive
disease cluster belonging to disease group cardiovascular (Genetic Association Database)
Genes: APOE

## autonomic nervous system activity
disease cluster belonging to disease group other (Genetic Association Database)
Genes: ADRB3

## activated protein c resistance; thromboembolism; venous thrombosis
disease cluster belonging to disease group cardiovascular (Genetic Association Database)
Genes: F5

## coronary artery disease; graft occlusion, vascular
disease cluster belonging to disease group cardiovascular (Genetic Association Database)
Genes: CDKN1B, TP53

## cardiovascular diseases; micronuclei, chromosome-defective
disease cluster belonging to disease group cardiovascular (Genetic Association Database)
Genes: GSTM1, GSTT1

